Organism: Gallus gallus
Source: Gene Ontology annotations
Aspect: biological process
Evidence codes: IEA electronic annotation

Genes annotated directly (2):
- NFKB1 (nuclear factor kappa B subunit 1): involved in, IEA
- HRAS (HRas proto-oncogene, GTPase): involved in, IEA

Further genes annotated to more specific terms (37):
A0A8V0YHD2, A0A8V0YNK0, AR, ATOH8, BMP2, BMP4, BMPR1A, EGFR, ETS1, FOS, GATA2, GATA3, GATA4, GNL3, HIF1A, IL10, JUN, MKL2, MYB, MYC, NGFR, NOTCH2, NR3C1, PAX6, PNPT1,
PRL, SMAD6, SMARCA4, SREBF1, SREBF2, SRF, STAT3, TERT, TGFB2, WT1, ZC3H12A, ZSWIM8

GO term: positive regulation of miRNA metabolic process
Any process that activates or increases the frequency, rate or extent of miRNA metabolic process.
Identifier: GO:2000630
Synonyms: positive regulation of microRNA metabolic process
Parent terms: is a positive regulation of RNA metabolic process; is a regulation of miRNA metabolic process
Regulates: positively regulates miRNA metabolic process
Child terms with annotated genes: positive regulation of miRNA transcription (34); positive regulation of miRNA catabolic process (3)
